negative regulation of hypoxia-induced intrinsic apoptotic signaling pathway
Bos taurus, Gene Ontology annotations

Any process that stops, prevents or reduces the frequency, rate or extent of hypoxia-induced intrinsic apoptotic signaling pathway.

Identifier: GO:1903298
Synonyms: down regulation of intrinsic apoptotic signaling pathway in response to hypoxia; down-regulation of intrinsic apoptotic signaling pathway in response to hypoxia; downregulation of intrinsic apoptotic signaling pathway in response to hypoxia; negative regulation of hypoxic stress-induced intrinsic apoptotic signaling pathway; negative regulation of intrinsic apoptotic signaling pathway in response to hypoxia
Parent terms: is a negative regulation of cellular response to hypoxia; is a regulation of hypoxia-induced intrinsic apoptotic signaling pathway; is a negative regulation of intrinsic apoptotic signaling pathway
Regulates: negatively regulates intrinsic apoptotic signaling pathway in response to hypoxia
Aspect: biological process
Evidence codes: IBA biological aspect of ancestor

Genes annotated directly (1):
- HYOU1 (hypoxia up-regulated 1): involved in, IBA
